Low Back Pain
Homo sapiens, Rat Genome Database disease ontology annotations

Acute or chronic pain in the lumbar or sacral regions, which may be associated with musculo-ligamentous SPRAINS AND STRAINS; INTERVERTEBRAL DISK DISPLACEMENT; and other conditions.

Identifier: DOID:9003669
Synonyms: Low Back Ache; Low Backache; Low Back Aches; Low Backaches; Low Back Pain, Posterior Compartment; Low Back Pains
Parent terms: is a Back Pain
Evidence codes: EXP inferred from experiment; IAGP association of genotype and phenotype

Genes annotated directly (5):
- FLNA (filamin A): IAGP from ClinVar
- PLAT (plasminogen activator, tissue type): EXP from CTD PMID:7888893
- SYNE1 (spectrin repeat containing nuclear envelope protein 1): IAGP from ClinVar PMID:25741868
- SPARC (secreted protein acidic and cysteine rich): EXP from CTD PMID:20714283
- TRPV4 (transient receptor potential cation channel subfamily V member 4): IAGP from ClinVar PMID:19232556
